thalamus development
Gallus gallus, Gene Ontology annotations

The process in which the thalamus changes over time, from its initial formation to its mature state.

Identifier: GO:0021794
Parent terms: is a animal gross anatomical part developmental process; part of diencephalon development
Aspect: biological process
Evidence codes: IEA electronic annotation

Genes annotated directly (3):
- CNTNAP2 (contactin associated protein 2): involved in, IEA
- FOXB1 (forkhead box B1): involved in, IEA
- UQCRQ (ubiquinol-cytochrome c reductase complex III subunit VII): involved in, IEA
